GO term: negative regulation of Notch signaling pathway
Species: Canis lupus familiaris
Database: Gene Ontology annotations
Description: Any process that stops, prevents, or reduces the frequency, rate or extent of the Notch signaling pathway.
Identifier: GO:0045746
Synonyms: down regulation of Notch signaling pathway; down-regulation of Notch signaling pathway; downregulation of Notch signaling pathway; negative regulation of N signaling pathway; negative regulation of N signalling pathway; negative regulation of Notch signalling pathway
Parent terms: is a regulation of Notch signaling pathway; is a negative regulation of signal transduction
Regulates: negatively regulates Notch signaling pathway
Aspect: biological process
Evidence codes: IBA biological aspect of ancestor; IEA electronic annotation

Genes annotated directly (1):
- DLL1 (delta like canonical Notch ligand 1): involved in, IBA

Genes annotated directly: involved in, IEA (13):
- RITA1 (RBPJ interacting and tubulin associated 1)
- CDK3 (cyclin dependent kinase 3)
- ZBTB7A (zinc finger and BTB domain containing 7A)
- ARRB1 (arrestin beta 1)
- ARRDC1 (arrestin domain containing 1)
- DLK2 (delta like non-canonical Notch ligand 2)
- HEY2 (hes related family bHLH transcription factor with YRPW motif 2)
- HEY1 (hes related family bHLH transcription factor with YRPW motif 1)
- BEND6 (BEN domain containing 6)
- CBFA2T2 (CBFA2/RUNX1 partner transcriptional co-repressor 2)
- NEURL1 (neuralized E3 ubiquitin protein ligase 1)
- LFNG (LFNG O-fucosylpeptide 3-beta-N-acetylglucosaminyltransferase)
- MMP14 (matrix metallopeptidase 14)

Genes annotated directly: involved in, IBA; IEA (5):
- DLL4 (delta like canonical Notch ligand 4)
- HIF1AN (hypoxia inducible factor 1 subunit alpha inhibitor)
- NRARP (NOTCH regulated ankyrin repeat protein)
- TCIM (transcriptional and immune response regulator)
- DLK1 (delta like non-canonical Notch ligand 1)
